Transcription factor: SAFB2 (scaffold attachment factor B2)
Species: Homo sapiens
Database: ChEA3 tissue library, fibroblast
Content: genes co-expressed with the factor in samples of this tissue

Co-expressed genes (300):
CLASRP, SAFB, CTB-50L17.10, SNRNP70, CHMP4B, TOP1, AP3D1, SF3B2, SART1, CNOT3, SFSWAP, KMT5AP1, KRI1, FKRP, HSP90AA2P, CDK11B, AC011380.8, PPP1R13L, BP-21201H5.1, SMARCC2, DPEP1, RP5-1100H13.3, AL049794.1, SPAAR, PPAN,
GGA1, LSM14B, NPM1P27, H1-10, REXO1, MBD6, AKAP8L, ZFP91-CNTF, DNMT1, GPRC5C, SRRT, DBP, GTF2F1, SMARCA4, SF1, ACIN1, GFRAL, PHRF1, MATN4, BOD1L1, PELP1, SUPT5H, RP5-859M6.1, RBPJL, DDX27,
MIER2, SYMPK, CEP112, EIF3A, CDK11A, DIDO1, ZC3H18, CEP131, SIN3B, ILF3, IDO2, KMT2B, BRD4, SF3A2, ARHGAP44, GIGYF2, ATAD3B, DOT1L, FGD2, STRN4, FUS, NOP14, ELAVL1, RP11-32B5.1, HNRNPM,
DHX38, TCOF1, INCENP, TP53AIP1, FER1L4, KDM4B, RP11-274B21.12, ZNF787, OGDH, CCDC9, AQP6, MOK, STAG3L5P, PRPF6, NUCLEOLIN, HNRNPUL1, DCAF15, SURF6, NPM1P41, SFPQ, ABCF1, KHSRP, TAOK2, XAB2, DNM2,
RTEL1, DHX34, UBTF, DNAJC5B, CHD6, CLUH, LONP1, STK11, RNF40, PPP2R3B, GRIPAP1, BRF1, UPF1, DPF1, PPP1R37, EIF4A1P5, U2AF2, CEP72, FAM193A, PRKCSH, KLHDC4, TACC3, RBM34, RRP7BP, LUC7L3,
DDX46, OGFR, MARCHF2, HNRNPUL2-BSCL2, TXNDC11, RABL6, AC009948.7, HNRNPAB, SPIB, H4C8, DDX24, TBC1D10B, GATD1, CBARP, SF3A1, BHMT, SIPA1, RP11-804M7.1, EHMT1, SLC35E3, BRD2, ARFGAP1, GOLGA2P10, NUMA1, UQCRHL,
CREBBP, CHERP, ZNF777, YTHDC1, NPIPB4, ZNF556, CACTIN, PLCG1, MYO19, ZNF316, HNRNPU, H2BP2, RBM25, RPL27A, RBM39, ZNF282, GAK, SEPTIN7P3, SH3BP5, MARK2, URI1, TMEM259, H4C5, ICAM4, YBX1,
SIDT2, ZNF598, SUPT6H, JUN, NOM1, DTX3, RBM42, TAF4, SIAE, SH2B1, LIG1, GTPBP3, GTF3C1, MTA1, CLDN18, NEDD9, SNRNP200, RRP12, SUGP2, LETM1P2, PABPN1, SCAF1, PIAS4, ELL, MYBBP1A,
FNBP4, MAPK12, PCGF3, BAG6, GNAS, CTDP1, SRRM1, IKBKGP1, DDX39B, ING5, UBE2O, CYTH2, IRF2BP1, CHTF18, CROCCP5, ZNF273, GLYR1, PCNT, KIF6, KDM2A, ACTBP11, BRD1, TPM3P8, AC083873.4, GATAD2A,
RNF220, CTD-2347I17.1, DDX23, ARHGEF1, DHX30, CHD4, PNN, SGSM2, PSPC1, OR2V2, MYO18A, TSPYL2, OSBPL2, CSNK1D, SPTAN1, TOP3A, EXOC3, WDR90, NOP53, SLC25A33, RPL7L1, HERC2, SRRM2, AURKB, RPL23AP15,
PACSIN2, SETD1A, PPP1R9B, EIF4G1, CLIP1, HECTD4, NEURL4, BRSK1, AC015849.14, MED25, NOC2L, PLPP2, CDK5RAP2, RBM10, PFDN6, INTS11, NDOR1, H2BC5, PPP1R12C, RP3-401D24.1, H2BC15, RAB11FIP3, NPM1P22, ATG16L2, H2AX,
RPL13A, LAT, CCAR2, USP36, CACNG8, CRCP, WRNIP1, AFG3L1P, RBBP6, RRBP1, DHX37, ZNF969P, RHOT2, HNRNPD, UBR4, ZNF544, CICP19, SCTR, RP3-347M6.2, MKI67, ST13P3, TNK2, ATP6V0A1, ANKRD11, ABHD17A
